# Zfhx4

Organism: Mus musculus
Source: miEAA, miRTarBase mature

microRNAs (2):
mmu-miR-543-3p, mmu-miR-9-5p
